Organism: Sus scrofa
Source: Gene Ontology annotations
Aspect: cellular component
Evidence codes: IBA biological aspect of ancestor; IEA electronic annotation

Genes annotated directly (2):
- BAD (BCL2 associated agonist of cell death): part of, IBA; IEA
- KDSR (3-ketodihydrosphingosine reductase): part of, IEA

GO term: BAD-BCL-2 complex
A heterodimeric protein complex consisting of BAD and BCL-2, members of the Bcl-2 family of anti- and proapoptotic regulators.
Identifier: GO:0097138
Parent terms: is a Bcl-2 family protein complex
